Organism: Aspergillus nidulans FGSC A4
Source: Gene Ontology annotations
Aspect: biological process
Evidence codes: IBA biological aspect of ancestor; IEA electronic annotation

Genes annotated directly (3):
- ANIA_05447 (glutamate decarboxylase): involved in, IBA
- ANIA_07451 (glutamate dehydrogenase (NAD(+))): involved in, IBA; IEA
- ANIA_07278 (uncharacterized protein): involved in, IBA

GO term: L-glutamate catabolic process
The chemical reactions and pathways resulting in the breakdown of L-glutamate.
Identifier: GO:0006538
Synonyms: glutamate breakdown; glutamate catabolism; glutamate degradation; glutamic acid catabolic process; glutamic acid catabolism
Parent terms: is a glutamate metabolic process; is a amino acid catabolic process; is a dicarboxylic acid catabolic process; is a proteinogenic amino acid catabolic process
